# environmentally induced asthma

Organism: Rattus norvegicus
Source: Rat Genome Database disease ontology annotations
Evidence codes: ISO sequence orthology

An intrinsic asthma that is characterized by exposure to tobacco smoke and other inflammatory gases or particulate matter.

Genes annotated directly (5):
- Tac1 (tachykinin, precursor 1): ISO PMID:28102732
- Ngf (nerve growth factor): ISO PMID:28102732
- Trpa1 (transient receptor potential cation channel, subfamily A, member 1): ISO PMID:28102732 | treatment, ISO PMID:31281589
- Il13 (interleukin 13): ISO PMID:28102732
- Trpv1 (transient receptor potential cation channel, subfamily V, member 1): ISO PMID:28102732 | treatment, ISO PMID:31281589

Further genes annotated to more specific terms (18):
RT1-A2, Herc2, Cdh17, Tnf, Ctnna3, Tgfb1, Pla2g4a, RT1-B, Tenm3, RT1-Hb-ps1, Ager, Gc, Prkca, Ptgs2, RT1-S3, RT1-DOa, Prkd1, Ptgs1

Identifier: DOID:0080819
Synonyms: environment-induced asthma; irritant asthma
Parent terms: is a intrinsic asthma
Child terms with annotated genes: occupational asthma (18)
